# ARID2

Organism: Homo sapiens
Source: Enrichr library huMAP
Set type: proteins that physically interact with the named protein or belong to its complex
Resource: http://proteincomplexes.org/

Genes (13):
- ACTL6A (actin like 6A)
- DPF1 (double PHD fingers 1)
- BRD7 (bromodomain containing 7)
- SMARCD1 (SWI/SNF related BAF chromatin remodeling complex subunit D1)
- BCL7B (BAF chromatin remodeling complex subunit BCL7B)
- SMARCE1 (SWI/SNF related BAF chromatin remodeling complex subunit E1)
- ARID1A (AT-rich interaction domain 1A)
- PBRM1 (polybromo 1)
- SMARCA4 (SWI/SNF related BAF chromatin remodeling complex subunit ATPase 4)
- SMARCD2 (SWI/SNF related BAF chromatin remodeling complex subunit D2)
- SMARCA2 (SWI/SNF related BAF chromatin remodeling complex subunit ATPase 2)
- DPF3 (double PHD fingers 3)
- BRD9 (bromodomain containing 9)
